# PBMC-L3-CD56-dim Natural Killer 2

Organism: Homo sapiens
Source: Enrichr library Azimuth 2023
Set type: marker genes of a cell type
Resource: https://azimuth.hubmapconsortium.org/

Genes (9):
GZMB SPON2 FGFBP2 CST7 PRF1 B2M IGFBP7 KLRB1 FCER1G
